Set: GOBP_REGULATION_OF_CALCIUM_DEPENDENT_ACTIVATION_OF_SYNAPTIC_VESICLE_FUSION
Species: Mus musculus
Database: MSigDB 2026.2.Mm, GO biological process
Description: regulation of calcium-dependent activation of synaptic vesicle fusion
Exact source: GO:0150037

Members (9):
Cacna1b, Erc1, Erc2, Prrt2, Rimbp2, Rims1, Rims2, Syt1, Unc13a
